AGBL1 (Homo sapiens): relations recorded in curated interaction databases

AGBL1 interacts with FOXA1 (BioGRID) [PMID 27926873]; IBTK (BioGRID) [PMID 29395067]; OTUD4 (BioGRID) [PMID 29395067]; RC3H2 (BioGRID) [PMID 29395067]; SPDL1 (BioGRID) [PMID 30258100]; ZMYND8 (BioGRID) [PMID 31753913].